# ephrin receptor signaling pathway

Organism: Bos taurus
Source: Gene Ontology annotations
Aspect: biological process
Evidence codes: IBA biological aspect of ancestor; IEA electronic annotation; ISS sequence or structural similarity

The series of molecular signals initiated by ephrin binding to its receptor, and ending with the regulation of a downstream cellular process, e.g. transcription.

Genes annotated directly (6):
- CDK5R1 (cyclin dependent kinase 5 regulatory subunit 1): involved in, ISS; IEA
- EFNA1 (ephrin A1): involved in, IEA; ISS; IBA
- EFNB2 (ephrin B2): involved in, IEA; IBA
- EPHA4 (EPH receptor A4): involved in, ISS; IBA; IEA
- EFNA3 (ephrin A3): involved in, IEA; IBA
- CHN1 (chimerin 1): involved in, ISS

Genes annotated directly: involved in, IEA (14):
- ABL1 (ABL proto-oncogene 1, non-receptor tyrosine kinase)
- EFNA4 (ephrin A4)
- EFNA5 (ephrin A5)
- EFNB1 (ephrin B1)
- EPHA1 (EPH receptor A1)
- EPHA2 (EPH receptor A2)
- EPHA5 (EPH receptor A5)
- EPHA6 (EPH receptor A6)
- EPHA8 (EPH receptor A8)
- EPHB4 (EPH receptor B4)
- FAM174C (family with sequence similarity 174 member C)
- LYN (LYN proto-oncogene, Src family tyrosine kinase)
- NGEF (neuronal guanine nucleotide exchange factor)
- RASA1 (RAS p21 protein activator 1)

Genes annotated directly: involved in, IBA (5):
- EPHB3 (EPH receptor B3)
- EPHA10 (EPH receptor A10)
- EPHB2 (EPH receptor B2)
- EFNB3 (ephrin B3)
- EPHB6 (EPH receptor B6)

Genes annotated directly: involved in, IBA; IEA (4):
- EPHB1 (EPH receptor B1)
- EPHA3 (EPH receptor A3)
- ANKS1A (ankyrin repeat and sterile alpha motif domain containing 1A)
- EPHA7 (EPH receptor A7)

Identifier: GO:0048013
Synonyms: Eph receptor signaling pathway; Eph receptor signalling pathway
Parent terms: is a cell surface receptor protein tyrosine kinase signaling pathway
